# PC3_PROSTATE

Organism: Homo sapiens
Source: Harmonizome dataset CCLE Cell Line Proteomics
Set type: cell line
Association: gene-cell line associations by differential expression of genes across cell lines
Measurement: protein expression by mass spectrometry

Prostate Adenocarcinoma cell line (Cancer Cell Line Encyclopedia)

Genes (288):
VPS35L, ITPRIP, ZNF428, RIC1, EMC6, CRYBG2, ZNF219, NISCH, COMMD3-BMI1, FOLR1, VMP1, UNC13B, RTN4R, TAFAZZIN, SRCAP, TENT2, RAPGEF1, CMIP, RHBDD2, FAM133B, CLUH, CSRP3, CRYAB, CBFB, SLX4,
SLC38A2, IL10RB, FHOD1, EIF2B3, GRAMD1C, DCAF8L2, LZTS1, SLC49A4, MTA3, TOP3A, SMPD1, ZBTB48, ANKRD22, TXNRD3, DCP2, HECTD3, PCBP3, TRIP6, C2orf68, NR3C2, NCOR2, DYNC1I2, TMF1, E2F5, ENO3,
SNX21, MICB, RAB11B, CYP4F11, PHF3, BTF3, KRT1, ZHX1, KCNK1, SUPT6H, TNKS, DCTN6, LTBP2, EVI5L, SRP68, WBP11, MYO6, MAP3K20, DUSP23, CUEDC2, HNRNPD, DAD1, MITF, MRPS18C, SEC31A,
ZNF362, RAP2C, MRPL43, STT3B, FAM241A, CHMP4A, RPAP2, ADAT3, CCDC77, BRD4, EPB41L1, MATR3, ARHGAP39, ERAL1, AP5Z1, COL4A1, SMARCA4, PXK, NFATC3, TIPIN, NT5C2, COMMD9, BCL3, CCS, EXD2,
VPS53, EIF2B4, HSPB8, CNTN1, PHF10, HYCC1, TNFRSF10B, BOLA1, TMEM238, PSMB4, RBP7, CYP20A1, STRAP, MYL6, IGF2BP2, UNC119, GGA2, CRACDL, CRIM1, STX16, NFKBIE, IGKC, KRT4, CDAN1, ATP5MK,
HNF1A, SLC25A24, ECI2, HYI, CLSPN, MRPL53, RAB2A, ALDH16A1, TMEM51, CCDC32, EED, CTSD, TAF7, ARHGEF28, ZFP64, RNASET2, WDR43, HNRNPF, NKIRAS2, ZNF512, NR2C2AP, BET1L, MSH6, GPN2, ATP11A,
IL16, MTERF1, GDI2, EOGT, ATP5F1C, ABCC4, RBM28, SACK1F, MNAT1, SMARCA2, TMEM248, ZNF827, ME3, RAB4B, ROS1, NDUFV3, CLDN1, API5, GIT2, TLCD4, SERBP1, TTI2, COP1, SET, CORO1B,
EPS15, SLC25A20, SH2D4A, ARHGDIB, ABT1, THBS1, RESF1, CDC42, PGM3, TNS2, POF1B, HMGN3, ABHD6, ARHGAP23, RBPMS, VTN, MAP1LC3B2, CC2D1B, RTCA, KRT72, CANT1, RAD23B, ART4, NT5C3A, SLC7A11,
KCNAB2, TAX1BP1, ETFA, RUSC1, ZMYM1, PHB1, TNFSF13B, ETFB, SRP72, PEX3, TTC19, GPS2, AMZ2, HLA-E, EEF1A1, ASCC3, UCHL1, SEPHS2, PRKACB, TOPORS, DDT, ZBTB40, ZNF24, SEMA3B, COPE,
CDC37L1, ALDH7A1, ARL8A, TCF12, WIZ, SRR, SCRN2, KIF1A, RAD50, H2BC14, PARVB, HSD17B12, BBC3, STRN3, ARG2, MVB12A, A1CF, ACSF3, UQCRC2, RPP14, TRMU, TMEM9B, SENP8, TOR1A, DENND6A,
BST2, MRNIP, PYM1, NFKBIA, GNG4, TPM1, INPP5D, HOMEZ, DDX24, PCBP2, MRPL57, PAG1, LDHD, VWA5A, MAP3K3, MERTK, LAMA4, MRPS23, CLPP, TGFBR3, UBA3, FZD1, CWC25, MRPL46, BRCA2,
PLXNB3, SLC25A32, GRN, WRAP53, AHCTF1, FBXO28, NRDC, PDLIM5, DST, SURF6, RLIM, EIF4EBP1, TYW5

Link: https://depmap.org/portal/cell_line/PC3_PROSTATE
